Phenotype: resistance to chemicals: increased (nonane)
Species: Saccharomyces cerevisiae S288C
Database: Saccharomyces Genome Database phenotype annotations
Parent terms: is a resistance to chemicals: increased

Genes whose perturbation gives this phenotype (1):
- PDR1 (drug-responsive transcription factor PDR1): gain of function, classical genetics PMID:18469127
